Leber hereditary optic neuropathy
Homo sapiens, Rat Genome Database disease ontology annotations

A maternally linked genetic disorder that presents in mid-life as acute or subacute central vision loss leading to central scotoma and blindness. The disease has been associated with missense mutations in the mtDNA, in genes for Complex I, III, and IV polypeptides, that can act autonomously or in association with each other to cause the disease. (from Online Mendelian Inheritance in Man, http://www.ncbi.nlm.nih.gov/Omim/, MIM#535000 (April 17, 2001))

Identifier: DOID:705
Synonyms: hereditary optic neuroretinopathy; Leber's Hereditary Optic Atrophy; Leber's Hereditary Optic Neuropathy; Leber's optic atrophy; Leber's optic neuropathy; Leber hereditary optic atrophy
Parent terms: is a mitochondrial metabolism disease; is a Hereditary Optic Atrophies
Child terms with annotated genes: Leber plus disease (2); Leber Hereditary Optic Neuropathy, Autosomal Recessive  2 (1); Nuclear Type Mitochondrial Complex I Deficiency 38 (1); Leber Optic Atrophy, Susceptibility To (1)
Evidence codes: EXP inferred from experiment; IAGP association of genotype and phenotype; IDA direct assay; IEP expression pattern; IMP mutant phenotype; ISO sequence orthology; ISS sequence or structural similarity

Genes annotated directly (28):
- MT-ND1 (mitochondrially encoded NADH dehydrogenase 1): EXP from CTD PMID:15342361; IAGP from ClinVar PMID:10976107; IAGP from ClinVar PMID:11479733; 10 more
- MT-ND3 (mitochondrially encoded NADH dehydrogenase 3): IAGP PMID:19458970
- MT-ND6 (mitochondrially encoded NADH dehydrogenase 6): EXP from CTD PMID:15342361; IAGP from ClinVar; IAGP from ClinVar PMID:12736867; 8 more
- RP1 (RP1 axonemal microtubule associated): IAGP from ClinVar PMID:28492532
- OPA1 (OPA1 mitochondrial dynamin like GTPase): IAGP from ClinVar PMID:25741868
- MT-ND4 (mitochondrially encoded NADH dehydrogenase 4): EXP from CTD PMID:15342361; IAGP PMID:12436196; IAGP PMID:16364244; 5 more
- PARL (presenilin associated rhomboid like): IAGP PMID:20407791
- MT-ND4L (mitochondrially encoded NADH 4L dehydrogenase): EXP from CTD; IAGP from ClinVar PMID:11935318; IAGP PMID:11935318; 1 more
- APOA4 (apolipoprotein A4): IEP PMID:18061280
- MT-CO1 (mitochondrially encoded cytochrome c oxidase I): IAGP from ClinVar PMID:15647368
- NDUFS2 (NADH:ubiquinone oxidoreductase core subunit S2): IAGP from ClinVar PMID:25741868
- IL1A (interleukin 1 alpha): EXP from CTD PMID:7979221
- TP53 (tumor protein p53): onset, IAGP PMID:15838728
- LRAT (lecithin retinol acyltransferase): EXP from CTD PMID:16250670
- IL1B (interleukin 1 beta): EXP from CTD PMID:7979221
- PRICKLE3 (prickle planar cell polarity protein 3): EXP from CTD; IAGP from ClinVar
- RPGRIP1 (RPGR interacting protein 1): IAGP PMID:11283794
- MT-ATP6 (mitochondrially encoded ATP synthase 6): EXP from CTD; IAGP from ClinVar; IAGP from ClinVar PMID:16217706; 4 more | susceptibility, IAGP PMID:19026397
- RDH12 (retinol dehydrogenase 12): IAGP PMID:15322982
- MT-ND5 (mitochondrially encoded NADH dehydrogenase 5): EXP from CTD PMID:31669237; IAGP from ClinVar; IAGP PMID:16240359; 7 more
- EPHX1 (epoxide hydrolase 1): onset, IAGP PMID:15838728
- SOD2 (superoxide dismutase 2): ISO PMID:12601034 | treatment, IDA PMID:15293270
- MT-CYB (mitochondrially encoded cytochrome b): EXP from CTD; IAGP from ClinVar; IAGP from ClinVar PMID:30143805
- MT-ND2 (mitochondrially encoded NADH dehydrogenase 2): EXP from CTD; IAGP from ClinVar PMID:1732158; IAGP PMID:20454697; 1 more
- MT-TH (mitochondrially encoded tRNA histidine): IAGP from ClinVar PMID:10590437
- RPE65 (retinoid isomerohydrolase RPE65): EXP from CTD PMID:16828753
- MFN2 (mitofusin 2): IAGP from ClinVar PMID:25741868
- MT-CO3 (mitochondrially encoded cytochrome c oxidase III): EXP from CTD; IAGP from ClinVar PMID:8037217

Shown not to apply (1):
- PARL : no association, IAGP PMID:20711738

Further genes annotated to more specific terms (2):
DNAJC30, NDUFAF5
